Organism: Homo sapiens
Source: Probes & Drugs

Targets (13):
- ACHE (acetylcholinesterase (Yt blood group)): biochemical pActivity 4.94
- HTR1A (5-hydroxytryptamine receptor 1A): biochemical pActivity 8.5
- HTR1B (5-hydroxytryptamine receptor 1B): biochemical pActivity 6.04
- HTR1D (5-hydroxytryptamine receptor 1D): antagonist; biochemical pActivity 7.85
- HTR1F (5-hydroxytryptamine receptor 1F): biochemical pActivity 7.5
- HTR2A (5-hydroxytryptamine receptor 2A): antagonist; biochemical pActivity 6.8; cellular pActivity 5.76
- HTR2B (5-hydroxytryptamine receptor 2B): biochemical pActivity 6.42
- HTR2C (5-hydroxytryptamine receptor 2C): biochemical pActivity 7.16
- HTR5A (5-hydroxytryptamine receptor 5A): antagonist; biochemical pActivity 6.0
- HTR5BP (5-hydroxytryptamine receptor 5B, pseudogene): biochemical pActivity 5.8
- HTR6 (5-hydroxytryptamine receptor 6): antagonist; biochemical pActivity 7.0
- HTR7 (5-hydroxytryptamine receptor 7): agonist; biochemical pActivity 7.67
- SLC6A4 (solute carrier family 6 member 4): cellular pActivity 5.92

Compound: BUFOTENINE
